# positive regulation of cardiac vascular smooth muscle cell differentiation (GO:2000724)

Organism: Rattus norvegicus
Source: miEAA, GO Annotations mature

microRNAs (1):
- rno-miR-145-5p
